# FAM91A1

Organism: Homo sapiens
Source: Harmonizome dataset Pathway Commons Protein-Protein Interactions
Set type: interacting protein
Association: protein-protein associations from low-throughput or high-throughput protein-protein interaction data
Measurement: association by data aggregation

family with sequence similarity 91, member A1.  (NCBI Entrez Gene Database, 157769)

Genes (530):
ACADM, ACOX1, ACTA2, ACTB, ACTBL2, ACTN1, AGL, AGO1, AGO2, AHCY, AHNAK, AHSA1, AIFM1, ALB, ALDH1B1, ALDH2, ALDH3A2, ALDH9A1, ALDOC, ALYREF, AMPD1, ANAPC1, ANK2, ANXA1, ANXA2,
ANXA4, ANXA7, APOBEC3B, ARF1, ATG3, ATG4B, ATG7, ATP5F1A, ATP5F1B, ATP5F1C, ATP5MG, ATP5PO, BAG4, BCKDHA, BRIX1, BUB3, C18orf32, C1QBP, CAD, CALML5, CALR, CANX, CAPZB, CARM1, CAT,
CBR3, CCT2, CCT3, CCT4, CCT6A, CCT7, CCT8, CDC5L, CDK4, CFL1, CIRBP, CLIC1, CLTC, CLTCL1, CORO1C, COXFA4, CPAP, CPSF6, CRKL, CSTA, CSTB, CTPS1, CTSA, CTSD, CUL3,
CUL9, CYP2C8, CYP4Z2P, DAP3, DAZAP1, DCD, DDB1, DDOST, DDX1, DDX17, DDX21, DDX3X, DDX41, DDX5, DGAT2L7P, DHX15, DHX30, DHX9, DLAT, DLD, DNAJA2, DNAJB1, DNAJC10, DOK1, DSC2,
DSG1, DSP, DUT, DYNC1H1, DYNC1LI1, ECH1, EEF1A1, EEF1A2, EEF1B2, EEF1D, EEF1G, EEF2, EFTUD2, EIF4A1, EIF5A, EIF5A2, ELAVL1, ENO1, ENO2, EPDR1, EPPK1, EWSR1, EXOSC9, EZR, F7,
FASN, FLCN, FLG, FLG2, FLNA, FLNB, FLNC, FNIP1, FOXK1, FOXK2, FTSJ3, FUS, FYCO1, G3BP1, GABARAP, GABARAPL1, GABARAPL2, GAPDH, GART, GFAP, GGH, GLO1, GMPS, GPC6, GPI,
GRWD1, GSN, GSTP1, GTF2I, GYG1, GYS1, H1-10, H1-2, H2AC4, H2BC13, H2BC21, H4C6, HACD3, HADHA, HADHB, HERC2, HNRNPA0, HNRNPA1, HNRNPA2B1, HNRNPA3, HNRNPAB, HNRNPC, HNRNPCL1, HNRNPD, HNRNPDL,
HNRNPF, HNRNPH1, HNRNPH2, HNRNPH3, HNRNPK, HNRNPL, HNRNPM, HNRNPR, HNRNPU, HNRNPUL1, HPRT1, HSD17B10, HSD17B4, HSP90AA1, HSP90AA2P, HSP90AB1, HSP90AB2P, HSP90B1, HSPA1B, HSPA1L, HSPA4, HSPA4L, HSPA5, HSPA6, HSPA7,
HSPA8, HSPA9, HSPB1, HSPD1, HSPE1, HSPH1, HUWE1, IARS1, IGF2BP1, IGF2BP3, IGHG2, IGHM, IGKV1-5, ILF2, ILF3, IMPDH2, IPO5, IQSEC1, JUP, KARS1, KBTBD6, KCNH2, KEAP1, KHSRP, KLHL12,
KRT1, KRT10, KRT13, KRT14, KRT16, KRT17, KRT2, KRT24, KRT3, KRT4, KRT5, KRT6A, KRT6B, KRT6C, KRT71, KRT75, KRT76, KRT77, KRT78, KRT82, KRT9, KYAT3, LDHA, LETM2, LGALS3BP,
LGALS7B, LGMN, LMNA, LRRC47, LSM2, LUC7L2, LYAR, MAP1A, MAP1B, MAP1LC3B, MAP1S, MATR3, MCM3, MCM5, MDH2, MIF, MMP2, MOV10, MTHFD1, MYBBP1A, MYH9, MYL6, NACA, NAP1L1, NBR1,
NCOA7, NEDD4, NEK9, NFKB1, NIF3L1, NIPSNAP1, NIPSNAP2, NME1, NPM1, NSMAF, NUCLEOLIN, NUDT1, NUDT21, NUP210, NUP214, NUP88, NXF1, PABPC1, PABPC4, PABPN1, PAICS, PCBD1, PCBP1, PCBP2, PCMT1,
PCNA, PDCD6, PDHB, PDIA3, PDIA6, PDXK, PEF1, PFN1, PFN2, PGAM2, PGK1, PHB1, PHB2, PHGDH, PIP, PKM, PKP1, PLEC, PLOD1, PLOD3, PLS3, POF1B, POLR2A, PPIA, PPP1CC,
PPP2CA, PPP2R1A, PPP2R2B, PRDX1, PRDX2, PRDX3, PRDX4, PRDX6, PRKCI, PRKDC, PRMT1, PRMT5, PRPF19, PRPF38B, PRPF39, PRPF8, PRPH, PRRC2C, PSMA6, PSMB1, PSMB2, PSMB5, PSMC3, PTBP1, PWP1,
QPCT, RAB15, RAB1A, RAB33B, RAB39A, RAB7A, RANBP2, RANBP6, RASSF5, RBBP4, RBBP6, RBM14, RBM34, RBM39, RBMX, RBMXL2, RCBTB1, RCC2, RCN2, RDX, RO60, RPL10A, RPL10L, RPL11, RPL12,
RPL13, RPL13A, RPL14, RPL15, RPL18, RPL19, RPL21, RPL22, RPL23A, RPL24, RPL27, RPL3, RPL30, RPL31, RPL36, RPL38, RPL4, RPL5, RPL6, RPL7A, RPL8, RPLP0, RPLP1, RPLP2, RPN1,
RPS10, RPS13, RPS14, RPS16, RPS17, RPS18, RPS19, RPS2, RPS20, RPS23, RPS24, RPS3, RPS4X, RPS5, RPS6, RPS7, RPS8, RPS9, RPTN, RSL1D1, RTCB, RUVBL2, S100A11, S100A16, S100A8,
S100A9, SAFB, SAFB2, SAMHD1, SDHA, SDHB, SEC23A, SEC24A, SEC24B, SEC24C, SERBP1, SERPINB13, SERPINB2, SERPINB3, SERPINB4, SF3B3, SFN, SFPQ, SHMT1, SLC16A1, SLC25A13, SLC25A3, SLC25A5, SLC25A6, SNRNP200,
SNRNP70, SNRPB, SNRPC, SNRPD1, SNRPD2, SNRPD3, SNRPE, SNRPG, SPTAN1, SPTBN1, SQSTM1, SRP14, SRRM2, SRRT, SRSF1, SRSF3, SRSF5, SRSF7, SSB, SSBP1, SSR4, STBD1, STK3, STK4, SUPT16H,
SYNCRIP, TAF15, TAGLN2, TBC1D2B, TCP1, TENM3, TEX10, TF, TFG, TGM1, TGM3, TIA1, TIAL1, TIMM50, TMED10, TMEM160, TNRC6B, TOP1, TRA2A, TRAP1, TRIM21, TRIM28, TTN, TUBA1C, TUBA4A,
TUBB, TUBB1, TUBB2A, TUBB4B, TUFM, TXN, U2AF2, U2SURP, UBA52, UBC, VDAC2, VIM, VTN, WBP2, WDR11, WDR45B, WDR48, WDR77, XPNPEP3, XRCC5, XRCC6, XRN2, YAE1, YBX3, YTHDC2,
YWHAB, YWHAE, YWHAZ, ZNF207, ZNF326

Link: http://www.ncbi.nlm.nih.gov/gene/157769
